Organism: Homo sapiens
Source: Enrichr library Rare Diseases AutoRIF Gene Lists
Set type: genes associated with a disease
Resource: https://amp.pharm.mssm.edu/geneshot/

Genes (28):
- KIT (KIT proto-oncogene, receptor tyrosine kinase)
- SLC25A15 (solute carrier family 25 member 15)
- IL1RAPL1 (interleukin 1 receptor accessory protein like 1)
- OTC (ornithine transcarbamylase)
- SLC16A2 (solute carrier family 16 member 2)
- SLC6A8 (solute carrier family 6 member 8)
- GAMT (guanidinoacetate N-methyltransferase)
- ABCD1 (ATP binding cassette subfamily D member 1)
- SLC6A3 (solute carrier family 6 member 3)
- UBC (ubiquitin C)
- DMD (dystrophin)
- TFCP2L1 (transcription factor CP2 like 1)
- GBA1 (glucosylceramidase beta 1)
- LAMP2 (lysosome associated membrane protein 2)
- CLIC2 (CLIC family member 2)
- BCAP31 (B cell receptor associated protein 31)
- FMR1 (fragile X messenger ribonucleoprotein 1)
- XK (X-linked Kx blood group antigen, Kell and VPS13A binding protein)
- PHKA1 (phosphorylase kinase regulatory subunit alpha 1)
- MECP2 (methyl-CpG binding protein 2)
- GAA (alpha glucosidase)
- TAFAZZIN (tafazzin, phospholipid-lysophospholipid transacylase)
- GK (glycerol kinase)
- GATM (glycine amidinotransferase)
- AIDA (axin interactor, dorsalization associated)
- CBLIF (cobalamin binding intrinsic factor)
- NR0B1 (nuclear receptor subfamily 0 group B member 1)
- MTR (5-methyltetrahydrofolate-homocysteine methyltransferase)

Gene list: Creatine deficiency X-linked
